Organism: Homo sapiens
Source: KEA3, BioGRID 2021 library
Content: binding partners from BioGRID

Interacting proteins (29):
- PFKP (phosphofructokinase, platelet)
- RAF1 (Raf-1 proto-oncogene, serine/threonine kinase)
- SFXN2 (sideroflexin 2)
- YTHDF2 (YTH N6-methyladenosine RNA binding protein F2)
- CTSB (cathepsin B)
- LPCAT1 (lysophosphatidylcholine acyltransferase 1)
- NUP188 (nucleoporin 188)
- AFG3L2 (AFG3 like matrix AAA peptidase subunit 2)
- HSP90AA1 (heat shock protein 90 alpha family class A member 1)
- ACSL3 (acyl-CoA synthetase long chain family member 3)
- TECR (trans-2,3-enoyl-CoA reductase)
- YME1L1 (YME1 like 1 ATPase)
- LBR (lamin B receptor)
- MCM7 (minichromosome maintenance complex component 7)
- SUGP2 (SURP and G-patch domain containing 2)
- ABCD3 (ATP binding cassette subfamily D member 3)
- ATP1A1 (ATPase Na+/K+ transporting subunit alpha 1)
- AKAP8 (A-kinase anchoring protein 8)
- RBBP4 (RB binding protein 4, chromatin remodeling factor)
- ZNF281 (zinc finger protein 281)
- EEF2 (eukaryotic translation elongation factor 2)
- ZNF146 (zinc finger protein 146)
- ARAF (A-Raf proto-oncogene, serine/threonine kinase)
- CDKN2A (cyclin dependent kinase inhibitor 2A)
- TRABD (TraB domain containing)
- UBL4A (ubiquitin like 4A)
- RCN1 (reticulocalbin 1)
- APPBP2 (amyloid beta precursor protein binding protein 2)
- WDR6 (WD repeat domain 6)

Kinase: HIPK4 (homeodomain interacting protein kinase 4)
